ZNF41 (zinc finger protein 41)
Homo sapiens, ChEA3 tissue library, heart

Content: genes co-expressed with the factor in samples of this tissue

Co-expressed genes (300):
OPA1, CCSER2, NDUFS1, DPP8, NR3C2, ZFP3, VWA8, CCDC91, TCAIM, PPP2R3A, FBXO3, PGR, KPNA4, FASTKD2, SOS2, AFG1L, TMEM67, GPR155, FILIP1, PLCL1, PLD1, NHLRC2, ZNF181, GSAP, UBR3,
PRKAA2, AC013461.1, SMARCA2, ZNF17, ARMC2, AMD1P3, EXOC6B, RASSF9, ZNF25, USP46, APOOL, ZNF615, AKAP6, NNT, APPL1, ZNF780B, AKAP19, PTCD2, BRD10, SYNJ1, LYRM7, ZNF585B, AP5M1, SLAIN2, RIC8B,
RBL2, SGCD, ZYG11B, ATE1, KANK1, PCGF5, FRY, KRIT1, BICRAL, PCYT1A, FBXL3, MFN1, ATG14, ACADSB, RCOR3, KIF16B, LMOD3, NIBAN1, PTGR3, CUL4A, SFMBT1, NCOA2, MTMR9, NXPE3, ABCD3,
QTMAN, PPP2R5C, KATNAL1, SETDB2, TRAK2, OSBPL1A, THSD4, KCTD9, USP13, MTUS1, FBXO40, PPARGC1B, ZFP91, CLK4, PDE1C, SPIRE1, FBXW7, ADAM1B, KIFBP, ZMYND11, PIP5K1B, RAB9B, GIT2, RNF180, SECISBP2L,
LONP2, ZNF106, KIAA0232, QRSL1, MTMR10, ZNF546, KLHL7, DNAJC27, SLC25A46, SAMD4A, TMLHE, RASAL2, ZC3H12C, SPG11, FBXL17, PDE3A, NPY6RP, EXOG, SAR1B, DDHD2, PPARA, CHIC1, VLDLR, UBE4A, DNAAF9,
DIS3L, KBTBD12, DENND1B, TMX4, AR, PHLDB2, AK3P3, LONRF2, PDP1, ZNF680, CASQ2, SLC2A12, ADAM23, RMDN1, WWP1, SGCB, GZF1, ANK2, BIVM, SVIL, STAM2, ZMYM6, PTGR2, POLK, VPS36,
PTPDC1, SORBS1, VPS8, CIPC, PTPRM, RNF19A, MINDY2, DPY19L2P1, TAOK3, FEM1C, CPNE3, SH3D19, TBC1D4, MMGT1, ATP8A1, GOLGA4, SLC30A9, DPY19L2, IBTK, HSDL2, LYRM2, ZNF33A, KCND3, NAPG, MMUT,
RAB30, AGTPBP1, NFIA, TARS3, ABLIM1, KIF1B, GIGYF2, HOMER1, PTPN20, SYNJ2BP, ZNF559, SLK, PALMD, FAABTP, ZNF619, TMEM170B, TATDN2P3, CBR4, DDX59, PCCA, PIK3R1, NIPSNAP2, AKAP11, TOMM70, TUBE1,
MSRB3, PPM1K, ABCA5, CLIC5, CYP4V2, ASH1L, FCHO2, B3GALT2, ALS2, OXR1, TRIM69, DDX60L, TCP11L2, ZNF415, LNPEP, EPM2A, ASB11, SAMD8, KLHL31, TRIM52, NUBPL, ZNF577, APC, MPP7, SATB1,
MITF, ZBTB25, ZEB1, EPC2, TSPAN12, BBS2, ZNF248, PLEKHF2, PAIP2B, TAPT1, MAPDA, FNIP1, CPEB3, DYRK1A, PIK3CA, NR1D2, MLIP, CLCN4, ERAP1, GPHN, GNPDA2, MRPS30, KTN1, USF3, ICA1L,
SLC16A7, PDZD2, CH17-472G23.4, ATAD1, BTRC, MTRF1, GCFC2, RHOQ, RRAGD, PDE4DIP, N4BP2L2, ARFGEF2, TRMT13, DLAT, MPDZ, PCBD2, HECTD1, VEZF1, PTPN21, OXCT1, FGD4, ENAM, PEX13, KIF5B, USP25,
GTPBP10, ARK2N, VPS13D, CHCHD3, PSME4, PURA, CUL5, ZNF728, MAP4, PTER, UBE3A, ZHX1, FASTKD1, ABCC9, COG5, ZNF304, MIA3, ARHGEF12, MORC3, SLC1A2, AGK, SNX13, LRRC2, TRPM7, BCO2
